Organism: Mus musculus
Source: miEAA, GO Annotations indirect mature

microRNAs (27):
- mmu-miR-105
- mmu-miR-1197-3p
- mmu-miR-129-1-3p
- mmu-miR-129-2-3p
- mmu-miR-150-5p
- mmu-miR-291a-3p
- mmu-miR-294-3p
- mmu-miR-295-3p
- mmu-miR-302a-3p
- mmu-miR-302b-3p
- mmu-miR-302d-3p
- mmu-miR-3064-5p
- mmu-miR-3085-3p
- mmu-miR-3087-3p
- mmu-miR-3097-3p
- mmu-miR-3101-5p
- mmu-miR-3110-5p
- mmu-miR-329-3p
- mmu-miR-3470b
- mmu-miR-3473c
- mmu-miR-362-3p
- mmu-miR-466g
- mmu-miR-509-5p
- mmu-miR-5125
- mmu-miR-5127
- mmu-miR-692
- mmu-miR-717

microRNA set: regulation of mitochondrial DNA metabolic process (GO:1901858)
